Organism: Homo sapiens
Source: Enrichr library Rummagene kinases
Set type: gene sets mined from supplementary tables of open-access papers
Resource: https://rummagene.com/

Genes (55):
COX7B, TUBA3C, PRKACA, KIR2DS5, KIR3DL1, MC4R, OR2A42, RCHY1, ABLIM2, DES, WNT8B, CXCR4, CLDN5, SART1, CTNNA2, KIR3DP1, KIR2DS1, CDC23, KIR2DL5B, RAC1, PRKG1, TUBA3D, FRAT2, NDUFB2, RPTOR,
HRAS, ENTPD6, MAPK8IP2, PDE6H, KIR2DS3, KIR2DL3, KIR2DP1, ITPR2, OR2A1, TLN1, KIR2DL1, KIR2DS4, COX8A, CD40LG, KIR2DS2, KIR2DL5A, KIR2DL4, ARPC1A, GRIN2B, KIR2DL2, VTA1, CLDN19, KIR3DL2, ACTB, KIR3DL3,
LEP, PIAS4, AGTR1, KIR3DS1, CTSF

Gene set: PMC10119310-41598 2023 33059 MOESM4 ESM.xlsx-KEGG-geneset-PIK3CD PIK3CD
Study: PMC10119310
